Factor: TFAP4 (transcription factor AP-4)
Organism: Homo sapiens
Source: GTRD 20.06 (part 4 of 8)
Method: at least one ChIP-seq meta-cluster of the factor in the promoter, -1000 to +100 bp from the transcription start site

Bound genes, continued:
ENSG00000264488, SLC16A3, PLAG1, HECTD4, SLC2A13, FGA, RTKN, CBLL1-AS1, PABPC1L, ENSG00000215158, FBXO7, UAP1L1, RNF213, BLZF1, ENSG00000264527, LINC01273, CDK6-AS1, VNN3P, EML5, ENSG00000232725, LINC03100, RPSAP54, STARD9, SHANK2, ENSG00000267022,
ENSG00000251026, NLRC5, TEC, IFT122, ZCCHC24, AC100832.2, NAA15, SOX21, RPN1, LINC00494, ENSG00000259515, TLR3, ENSG00000214369, SLC2A9, ANKRD50, RNU4-64P, WHR1, PAK4, TBL2, RPL34P18, CMIP, SCNN1G, LCN2, VLDLR, KDM5A,
SPRY2, PXT1, THADA, NUDT1, GLMP, DLGAP4, LOC101927143, COX7A2L, F3, HS1BP3-IT1, CFAP210, PTCH1, MAPK1, ROBO4, CCDC162P, CFAP20DC, HMG20B, DDX11-AS1, MAGI2-AS3, KIF9, COMMD7, NFATC3, RSBN1, AL138760.1, DCTN4,
IL33R, FOXO3, ENSG00000182057, CTSC, MVP, CLTB, TEDC1, ENSG00000250190, PSMG2, TTLL12, ZNF428, ENSG00000218868, ENSG00000272888, EPB41L1, ING1, KLKP1, AC005899.8, PTOV1-AS1, AC115102.1, ENSG00000187695, LINC00383, SBF1, FNBP1L, DTX4, RNF139-DT,
LRATD1, EIF2B4, MIR4446, ALX1, INKA1, ENSG00000235013, ENSG00000259265, ENSG00000225807, SPATA4, MAPK8, AC084018.2, HELZ2, E2F4, AC023790.2, TMTC4, DDX46, LOC105371062, BAZ2B-AS1, VAMP1, TFE3, TLNRD1, SWSAP1, ENSG00000267084, PCGF1, SLC22A5,
ENSG00000261431, COLCA1, GCC2-AS1, MIR4799, MAGOH-DT, DCAF1, ELF4, MIR6080, TMSB4X, AL136298.1, DHRS1, CLDND1, NSMF, GJC3, INKA2-AS1, ENSG00000257191, PDXP, PCED1A, AC023389.1, DHX57, AP001046.1, CAMK2D, POLDIP3, AL354707.1, PKP4,
SARM1, CAND1, SLC5A5, ARRDC1-AS1, ZNF559-ZNF177, ACVR2B, RUNX1T1, ENSG00000234678, CCNP, MITF, LRP2BP, ZNF770, MLX, PATJ, FOLH1, AGO4, DGAT2, CLK1, ENSG00000233723, PHAX, MOB3A, SAMHD1, CCNO, ZNF69, CHCT1,
CACTIN-AS1, AL442128.2, PTGFRN, B4GALT5, LOC102723566, UBE2K, KDM5D, ENSG00000169084, FLVCR1, SMG7-AS1, CLK3, ADGRG6, RAP2A, ENSG00000259712, ATPAF1, F8, AP000640.1, ENSG00000137843, LOC100287148, TMEM200B, VPS9D1-AS1, COPG2, SPACDR, RNU4-2, ZNF628,
MED20, NUP62CL, ENSG00000232098, ENSG00000256407, EIF4A3, MAPRE2, MTMR1, MIR31HG, RPL12, CLSTN2, UNC5D, ENSG00000283156, TIMM21, NRG2, PLAT, MICALL2, ENSG00000271855, SLC35E2B, ADAT2, PECR, ENSG00000248884, PALLD, EXD1, EXTL2, FUNDC2,
IL17C, PPP1R14B-AS1, ENSG00000230706, STIM1, TENM4, ISLR2, ZCRB1, TMEM80, RANBP2, ZNF841, UNC45A, CXCL16, TLE3, RMND1, FBXW9, CADM1, RNU6ATAC42P, BECN1, RASGRF2, SMYD2, DDX39A, UGT2B4, TENT2, JAKMIP2, CCDC30,
RNU6-1306P, FN3K, SDHAF4, RNU7-124P, KDELR1, AC124861.1, BORA, ENSG00000257052, TUBE1, ENSG00000248717, DET1, RPLP2, ENSG00000257818, ENSG00000254699, TGFB2, HIF3A, PLAC9, CCDC25, AC062015.1, SDF2L1, ARSF, TLCD3B, DENND2D, AC110058.1, NOP53,
ENSG00000272741, GRIK5, SAMD9, NOB1, PLEKHG4B, CEP63, SPIN2B, AEBP2, MST1R, NPSR1, ZNF497, ENSG00000236008, MIR4482, PIK3R5-DT, MRPS14, LINC01431, HDLBP, MANF, ENSG00000228510, RNF157, ENSG00000188365, PRKD2, AC051619.7, ZNF639, AC010387.1,
SLC34A2, MIR4661, KMT2A, HEXA, ENSG00000229931, ENSG00000232983, AC104823.1, PFDN2, CD164, CLASP1, RNU6-112P, ENSG00000197445, STAT5B, AIFM1, CAVIN3, CYP3A137P, PCK2, SUMO1, ENSG00000230690, IL21R, SEPHS1, VWDE, CHKB, DNMT3A, GALK2,
CNGA3, DECR2, KALRN, NUP210P1, TTC7B, SLX9, PELP1-DT, EIF3K, ENSG00000272894, ENSG00000267827, TMED7, ENSG00000250938, RHBDL3, FOXN3, MXD1, ZFP90, MAP3K13, ENSG00000226435, CLIP2, KLB, PHF24, SLC30A7, PDCD5, DDX56, TMOD2,
SNX30, CFLAR, XK, ZNF709, SUGP1, SF3A1, PRTN3, AC073842.2, POLR2G, MRPL41, CALCR, RPL21, AL136181.1, LEAP2, ENSG00000269352, DPY30, SPNS2, AC073508.3, TMOD1, PPIB, ENSG00000259023, CEP57, CDADC1, ZNF789, MYBBP1A,
SAMD4A, GRM6, NPTXR, MAP3K21, GMFG, BIRC3, TRIM61, ENSG00000234076, NR1D1, KCNH6, POLE4, RPP14, SMYD4, MUC15, AUNIP, LINC01133, C20orf203, ZSWIM8, LINC01143, ZNF385B, FBP1, LMNB2, CLUH, RNU6-414P, RPL21P49,
NT5DC4, AOPEP, DLX2, MPIG6B, SPC25, RPL13P5, ANKS1A, IL17RC, NDUFS2, PYY2, SLC22A11, PPCDC, RPL13A, CNOT12, CSTF2T, ZNF282, UBLCP1, ERRFI1, AC006547.2, CBFA2T3, ORC1, GSKIP, OR11K2P, SH3TC1, PGAP3,
CA5B, AC018511.1, HIF1AN, C2orf92, NEIL3, AC006270.1, RANBP9, AL162591.2, ATAT1, AC005070.3, CLDN16, AC026202.3, TANGO2, EMC1, BCAR1, BDP1, NBDY, ERN1, SPECC1L, MSRB3, ZNF470-DT, ENSG00000270775, ENSG00000279300, FAM120AOS, OR5BT1P,
METTL21A, ELOVL4, MPHOSPH10P1, PDE4DIPP6, MED12L, TMEM138, C1orf94, LIN54, ZC2HC1C, SELENOP, AC069234.5, BRCC3, FAM133B, SNORC, ENSG00000235050, APCDD1, MIR7849, ANKS4B, AC136475.4, ALAS1, IZUMO4, SRCAP-AS1, RAD50, EIF3F, MYO1A,
OLFML2B, STEEP1, LINC02259, ENSG00000271698, WDR45, PSMB10, C1QTNF1, XPO5, MIR1915HG, MID1IP1, HMGCR, ENSG00000259459, FAM199X, RTN4, MAP2K6, PLB1, ENSG00000214265, NRBP1, EIF1AD, AC129510.1, LINC01989, METTL5, PPARA, PWWP2A, CREBZF,
GGT5, DLL1, NICN1, DNAJC7, IFT74-AS1, PPP3CB-AS1, THUMPD1, ENSG00000213117, TPRA1, ITIH4, DDX11, USP45, MIR4673, MAML1, BSCL2, FRY, ADAM18, AL158152.2, RBPJ, SLC25A30, ENSG00000239969, GEMIN8, SNHG12, CEP162, LINC00898,
FOXK1, INO80B, PDZD7, SH2D3A, ENSG00000269019, HAND2, COMMD4, ATAD2B, CCDC32, ARHGAP10, RN7SKP152, MMAB, BEGAIN, ANAPC16, MTMR8, HIVEP1, DNASE1L3, BCRP3, SLC66A2, NUP160, AL021878.2, CDH26, ARV1, RNGTT, N4BP2L1,
SHLD3, PARP1, ABRA, ENSG00000228953, AC122710.1, DIO3OS, EMB, CCDC136, ATF5, RNU6-575P, CSRNP3, AC106864.1, ATP2A1-AS1, ENSG00000262728, CDC20, PIK3CB, Z92544.2, AC079907.1, AC090948.2, ACSL1, MRPL24, FARSA, SMIM24, TMEM127, HERC2,
PCBP3, TAGLN2, SOS1, HERC5, LRRN3, CXCL1, ATAD2, CCDC124, C10orf88, PARP9, DUS4L, DUSP14, EFCAB12, MFF, BMP2K, AP001496.2, CHMP3, PPM1K-DT, AMMECR1, NUDT16L2P, BID, ACSF3, ENSG00000250039, PCGF3, LRRC1,
NOC2L, GPHRA, SOX13, OR6K2, ZMPSTE24, ARHGEF9, SBDSP1, IRS2, CDC42EP1, SIRAL1, PEX6, RPS13P8, CCDC22, SLF1, SLC9A1, SACK1E, DGKA, KLF7, CHD8, QDPR, FOXP1, ZNF585B, RAP1GDS1, AL596087.3, DLG4,
PHIP, CASTOR1, ENSG00000231529, ENSG00000283142, RCAN1, TMEM270, OTULIN-DT, ANKRD24, ARF5, TNRC6A, CPTP, RIBC2, ENSG00000269533, COL25A1, LOC100419058, ZBTB45, ENSG00000275834, ENSG00000272734, AL163953.1, AP1B1, GJB6, SSTR5, SLC44A3-AS1, AC097478.1, GPBP1L1,
CCDC88B, RHOV, ITPA, SLC25A15, INSL6, GUCY2C, SLC44A3, ENSG00000235308, MDN1, THAP9, ENSG00000224321, DOCK5, SERAC1, AL161937.1, ENSG00000261635, B3GALT4, GJC1, SMPD4, HROB, TP53RK, FAM194C, BLACAT1, CRIP2, PRKCE, WDR74,
LIPT1, ARHGEF40, KLHL27, CHMP4C, SLBP, R3HCC1L, RBM24, NDUFA5, FAM216A, DHX16, ENSG00000186854, KIN, NDUFAF6, DICER1-AS1, RNU1-123P, ENSG00000254610, S1PR2, ENSG00000273154, INSL4, RASSF1, PHACTR2, MPZ, REV1, LOC101928053, LY96,
MXRA8, CLTCL1, MIR640, WTIP, FBXL5, TBC1D12, RN7SKP258, AFF4-DT, GPRC5A, TCTA, EIF1, ENSG00000241439, GSDMC, ENSG00000272562, MTNR1A, PPM1H, AC233701.1, LINC03016, PIP5K1C, NDUFB6, LMBRD1, ATP6V1B1-AS1, ENSG00000229167, NCK1-DT, C6orf132,
NPM2, CAV1, RPL7P18, GPS1, SCARNA13, ENSG00000258957, TLL1, ENSG00000267905, TDP1, GDPD2, FBXL12, TAOK2, ADD3-AS1, THOC7, SDC4, IFT56, RPL17P29, PTPN11, DDX21, CNOT6L, INPP5A, KRTAP12-2, HNRNPUL2-BSCL2, TCEAL1, CYB5B,
ARHGEF4, MPLKIP, ARHGAP19, ENSG00000188185, SLC44A4, ENSG00000283430, ZFAND2B, C12orf43, C1orf21, ZNF678, DNAJA3, MALAT1, ENSG00000279631, PLAGL2, HCN3, LPIN3, TMEM216, SFTA2, ITGB2, ENSG00000233058, KCNK10, GAR1-DT, MIR4787, SMC4, FKBP1B,
ABCF1, FLII, OR7E116P, ANXA8L1, KIF26A, ENSG00000186448, CES2, ZDHHC18, PPP1R26-AS1, RN7SL784P, IGLV3-25, WWC2-AS2, ZNF215, LNCATV, ARPP21, GATAD2B, ZBTB38, VAMP8, ITFG1, ENSG00000253047, RPS6KA2, GGCX, AL139099.4, NCKAP5-AS2, ENSG00000235910,
DESI1, MGST1, SLC6A20, DIAPH3, GSEC, ARHGEF16, USF3, FPGT-TNNI3K, CMTM8, XYLT1, DNAJB2, NTN4, GPR137B, BEST1, CFL1P1, THNSL2, MIR4428, R3HDM2-DT, TXNDC11, BUD13-DT, ORC5, RMND5A, C11orf91, AC137630.3, ENSG00000280247,
MT-TE, ACTR10, PCDH10, RPL11, KCNJ11, KRTAP10-7, ZNF516, RN7SL657P, MRPL44, ENSG00000280916, ARHGAP28, BASP1, ENSG00000272524, PRMT5, ENSG00000200084, RGS4, RELN, MIR1249, SYNE2, PPP1R16A, TMEM143, NFIB, AGPAT2, PAN3, ATP1A1,
TTC9C, ENSG00000231764, ENSG00000257512, FAM178B, TAF6, SEMA6B, ENSG00000271680, COL21A1, DDX19B, HERPUD2-AS1, ENSG00000259347, IKZF3, CCNH, TMEM250, ENSG00000267140, PKN1, GJB3, IGKV2-4, SOWAHD, AL135902.2, NUB1, SSPOP, LIG4, LENG9, ZFP1,
SACK1G, PPP4R3B-DT, RAC1, ENSG00000253172, PDS5B, HSPB6, RCC2-AS1, AC211476.2, ZNF780A, ENSG00000264668, MIR130AHG, DDX42, MGAT2, PRSS27, ENSG00000255819, AD000671.3, NOL4L, AAMP, RPL31P32, MYL9, ENSG00000280149, ETHE1, ARID5A, PPP2R5D, SMIM30,
ENSG00000249742, DELEC1, RNU6-969P, ZNF146, OGN, ENSG00000231755, LINC03009, CCDC57, RBM5, TMEM218, ENSG00000221042, ARSK, UQCC5, SEPTIN8, HEY2-AS1, AC090826.2, SYTL5, ENSG00000277324, RPL36P7, SYTL3, LINC02912, ID1, NUDT5, ENSG00000279591, SUSD2,
SLPI, TFAP4, NOP2, ZNF507, CSNK2A2, SBNO1-AS1, ENSG00000248539, NDRG3, ATG13, ABLIM1, ZSCAN25, MMD, PPIL4, FAM162A, POLH, GAPVD1, MDC1, ARFGAP1, TSPEAR, CDKN2B-AS1, ENSG00000258887, THBS4-AS1, DNMBP, GRIFIN, CXCR3,
LNX1-AS2, ENSG00000261094, SNAPC4, ENSG00000257622, AGAP1, AL009181.1, ZNF767P, SASS6, LOC105372143, CYP51A1-AS1, LINC01098, PPP1CB, RASSF3-AS1, RIIAD1, TMEM154, ENSG00000260714, DPH3, ENSG00000245281, HDGF, ANKS1B, DNTTIP1, RNA5SP89, PCTP, MIR223HG, DNAAF1,
ZNF8-DT, RAB40B, ANAPC2, NRXN1, PRR30, ENSG00000245750, NFKB1, RPS3A, ENSG00000278334, ZNF460, SLC7A5, ANKRD44, ZNF254, ENSG00000253125, RNU6-189P, DKC1, SMIM1, C8orf44, C22orf23, EEF1E1, UCHL3, ACSM1, ENSG00000264443, SOCS2-AS1, NPC1,
FURIN, C1orf226, ENSG00000259753, ZSCAN5A-AS1, FAM174C, CYP4X1, HMGCLL1, ZEB1-AS1, LINC01909, ZBTB35, ZNF891, ENSG00000258665, PRMT5-DT, NFKBIB, RBM27, CASP8AP2, DMC1, ENSG00000250600, MEOX1, KLHL41, ENSG00000234556, ENSG00000228700, TLR6, STAB1, OMA1,
PARD6G-AS1, VAMP3, DHX33, FUT8, ROCK1, PHKB, ENSG00000279852, MIR212, ENSG00000267312, ACSS2, SPACA3, ITGBL1, TTF2, NEBL, TMBIM4, GNB2, TRIB3, AC090503.2, LYSMD3, SLC44A1, C5orf52, AP001269.4, RAP1GAP, RNF32-DT, STYXL2,
AL161908.2, ENSG00000174840, GRAMD1C, MRPS27, PLXND1, CALML5, PTPRR, H2AC25, DNM1L, MROH1, UBL4A, AP001099.1, MON2, WNT1, TAF7, AC013726.1, ZSWIM9, ENSG00000203497, GAS2L1, RTBDN-AS1, HSPA2-AS1, CROCCP2, SLC51A, NFKB2, ZNF385D-AS2,
ENSG00000271414, POLR3GL, DCDC2B, EDARADD, CISH, RNU6ATAC11P, TTC12-DT, POU2F2, LINC01739, ATP13A1, DPY19L4, NF1, HGH1, CRLF3, ENSG00000235549, NELFCD, FHL1, ARHGAP18, MED14, SIN3A, PDHA1P1, ENSG00000267750, ENSG00000231027, RASSF7, BTN2A2,
PIP4P1, CFAP53, BDNF-AS, ENSG00000259242, LOC124904686, ENSG00000270177, AC108002.1, FSTL5, DYRK3, AC006449.6, LRRC41, SLA, HLCS-AS1, ENSG00000261220, GDNF, AL136131.3, RRS1, NEMP2-DT, PURB, RNU6-268P, TMEM179B, ENSG00000241358, SMIM29-AS1, CCL4L2, ZSCAN29,
UNC5B-AS1, TADA1, Telomerase-vert, RPL21P52, LOC105369329, ABCC5, MIR6165, ADAMTSL4, SERPINF1, CDK12, EIF4G1, TNNC2, HGFAC, TWSG1-DT, ESR1, RWDD1, CACNA2D2, AFG1L, MTX1, PLCB1-IT1, MRPS12, PHKA1, CIP2A, MBD4, PER2,
PLCB4, MIEF1, AL049612.1, ENSG00000252139, VSTM2L, AC010175.1, LOC124901990, CLNK, ARAP2-AS1, GCOM1, FOXP4, SH3YL1, XNDC1N, TOLLIP-DT, EYS, LINC02848, ENSG00000248101, ENSG00000217746, GABRA6, C1QTNF2, MYO15B, SRFBP1, SETDB1, TFIP11, KLHL6,
LIMA1, DBIL5P, RNASEH2A, ARFGAP3, DAP, GOSR1, ENSG00000281656, SRBD1, PFKP, MIR762HG, TPM4, DHX35, ENSG00000248587, DCHS2, IRAK1BP1, ENSG00000259380, CIDEC, KIFBP, RESF1, ENSG00000279744, CARMIL1, METAP1, KLHL11, UPK2, ENSG00000259685,
AC109464.2, R3HDM1, MESP1, INHBC, IKBKB, SP4, POLR3D, DORIP1, RPL28, DLK1, DESI2, GPD1L, DPH6-DT, HSPBP1, SYNPO2, NUDT21, TANAR, RALY, RNF186-AS1, NEFH, MLH1, SKIDA1, ENSG00000282206, ENSG00000259900, PTCD2,
AGK-DT, ENSG00000263326, ZBTB41, ZSWIM3, RIN2, TM4SF1, OPRL1, RN7SKP106, ENSG00000229609, RNA5SP82, ENSG00000263748, GPR107, MIR4513, RNF217, CYP26B1, CNNM3, IRF2BP2, PPP4R3A, ZNF79, PTPN12, RSRC1, DYNC2I2, ZC4H2, NR6A1, USP34-DT,
AC004233.2, ATM, DMAC2, BTF3L4, KIF21A, PHLDA1-AS1, MIR550B1, CHD3, MPV17, ENSG00000227492, CENPS-CORT, ACAT1, MPRIP, ENSG00000278404, ENSG00000279539, TBC1D22B, CHERP, ENSG00000227573, CXCL11, ENSG00000232342, IMMP1L, MIR3180-4, GP1BB, RNU1-38P, CNIH4,
DEF6, SDHAP2, ENSG00000251461, ENSG00000203709, ENSG00000261303, MATCAP2, MOCS3, EIF4A2, SACK1H, ENSG00000248275, ENSG00000272146, SMIM31, ENSG00000272657, ENSG00000275227, AC017083.1, LINC03007, EXT2, SMIM19, STPG4, RHEBL1, CBR4, ENSG00000267881, PARD6A, ENSG00000273297, DNAJC11,
SMIM22, ENSG00000213046, ENSG00000225975, RNVU1-2A, MAPK1IP1L, CCDC148, ENSG00000279584, DEPDC1-AS1, NDEL1, LINC02981, GNG3, SLITRK6, MANEAL, SBDS, THOC6, PRKAR2A, WARS1, OTUD3, GLIS3, LOC102723305, HOOK1, ZNF829, MACROD2-IT1, LINC02018, AC079447.1,
ENSG00000230952, AL035701.1, TP53BP1, APOL2, HMMR, KAZN, CHL1, ENSG00000277035, AC121764.1, WNT9A, SOAT1, ARPC5L, LINC03143, TRIM25, ZNF232-AS1, SETD2, CLSTN1, ZSCAN31, SDHAF1, SLC35E1, ELAC1, SKOR1-AS1, PCOLCE, AL033528.2, MATN4,
PRR5-ARHGAP8, NEK2, GNB1L, ENSG00000230555, ENSG00000217241, ENSG00000235354, ENSG00000263063, ENSG00000280221, AC093911.1, ANKRD22, RPL37A-DT, GPD1, ENSG00000273015, RNU6-153P, GAREM1, MOB4, HLCS, GLUD1P2, ENSG00000227110, PPM1A, NSG2, TTC39B, NEK7, AC023300.1, ENSG00000268163,
C2orf69, CEP83, NDOR1, GPR180, PIH1D1, LTF, MRPS25, LINC01465, ANXA9, CRNKL1, AC010335.1, RPL23P6, CCL27, ENSG00000269749, MIR3074, MIR4445, TYW1B, CD8A, TSPYL1, NRG3, APEH, ENSG00000214772, ENSG00000233021, MAOB, ANKRD36,
CABLES2, ENSG00000253720, GPAT3, TAF11, OR56B1, HMSD, PHF20, LINC00240, GINS1, ENSG00000280215, AC005180.2, ENSG00000257966, PSME4, ENSG00000228624, STK36, ENSG00000256633, PMVK, ENSG00000273171, SLC25A23, SLC33A2, SIPA1, LRRC37A6P, B4GALT7, LINC02028, ENSG00000176933,
MIR5689HG, ZNF274, RBMS3-AS3, NPW, SESTD1, SNAI3, DHFR, CFAP74, ARHGEF38, FAM177B, MIPEPP3, ENSG00000255330, ZFX, NUDT15, GPR157, SLC16A9, ENSG00000233225, RBM38, SFMBT1, SMIM29, FAM91A1, SEC31B, AC091133.3, MED29, LINC03125,
ENSG00000260281, ANKDD1A, POLL, AVPR1B-DT, AC068389.2, ENSG00000232334, BCL7A, MAGOH, NUP210L, PRKAA1, PATZ1, LOC124902108, NIPSNAP2, LINC02104, TMEM246-AS1, CSNK2A1, CENPF, GPATCH11, SEPTIN5, RAB13, ISCU, TRIP10, UBE2M, HCG9, TMEM254,
ENSG00000255007, TRIP6, SEPTIN4-AS1, AC068985.1, INSM2, THBS1, CDC73, HMGB3P4, HSPA4L, KCTD2, MRPL22, CCDC141, PTPA, CASKIN2, SNORD14C, SPAM1, FILIP1L, TOMM7, UBL5, PLEKHA8, GTF2B, SASH1, SRD5A3-AS1, ENSG00000228015, SLC2A4RG,
RNF157-AS1, ENSG00000256073, RN7SKP119, AC002456.1, MIR4432HG, RNU6-1, ENSG00000283234, LINC00682, SLC41A1, CPLANE2, GUCA2B, TTC27, ENSG00000254635, MINDY2-DT, ERCC2, ABCA2, PERM1, RAET1E-AS1, ENSG00000267629, ZNF624, ENSG00000237821, KIFC1, GOLT1B, ENSG00000237797, SEMA6D,
ETNPPL, FAM174A, ENSG00000226213, MIR616, ZNF878, BORCS5, SETD1B, MYOF, SLC16A10, ENSG00000259354, BCAS4, CC2D1A, RPS4XP16, IGF1, GPX8, ZNF384, TTC21A, TIMELESS, GDPD1, MEGF8, PI4KA, ENSG00000270694, ENSG00000262587, MFSD8, YY1AP1,
ENSG00000261071, MIR6090, AC128709.1, ENSG00000254692, ENSG00000269054, SLC4A1AP, ENSG00000242602, ENSG00000154874, ARHGEF26, ASCC1, CCDC169-SOHLH2, NEPRO-AS1, LINC02709, HSD17B11, ENSG00000267706, ENSG00000244560, RNU2-63P, NOL8, ENSG00000225727, H2AC7, AC005339.1, STYK1, FGF17, SFXN5, SEPTIN4,
WNK1, FAR2-AS1, H2BC18, RBMXL1, LOC105375614, CTU2, PSMA1, PRRT4, ETV6, ASIC2, MYG1, ENSG00000246575, LOXL4, TM2D3, C1RL, MTNAP1, MOCS2, NAGK, TMEM98, ROM1, MORN3, ZNF879, ZNF395, MIR676, JRKL,
ENSG00000229751, MCM8, CSNK1D, ZNF362, MYDGF, FLVCR1-DT, CPNE1, CCDC66, MMS19, PIK3AP1, RPL14, MAP1B, ENSG00000266036, PRKG1-AS1, LSM10, AC079305.3, GDF6, HARS2, GABPB2, ENSG00000266086, SCTR-AS1, TOMM22, ZNF611, RPL36A, ENSG00000264772,
ABHD8, RBAK, ZNF438, ARL4C, JAG2, SNAP91, ENSG00000258620, AL136982.7, TTBK1, PTPN14, FEM1C, SDR42E1, FBLN7, CCDC163, ENSG00000230138, NAIF1, ZNF200, ARL6, FBXO25, RPS6KC1, MEIS1-AS2, FER, EXPH5, BANK1, ENSG00000253623,
WNT5B, CHCHD1, OGA, FGF22, CNP, MBOAT7, ZNF665, NEURL4, ZNF827, RLIM, ENSG00000235035, AC037459.2, RIMS2, TRIM21, BTF3, ENSG00000242850, DLGAP1-AS6, SOX14, DHX9, XDH, KLC1, RNVU1-31, TOMM40L, TSEN2, AL121655.1,
LINC03099, ZNF134, RPL30, ZNF230, TNNT3, NME1-NME2, AKAP19, RUNDC1, ENSG00000250538, FAT4, CREB3L2-AS1, CD6, ZNF212, CAPRIN1, ZDHHC14, AL590867.1, LRCOL1, AC104564.3, HSD17B3-AS1, DBT, FAR2P1, AL354811.1, ENSG00000248461, IGFALS, AASDH,
ACAP2, ERC1, GET1, ENSG00000248511, METTL8, MLF1, TSC1, FTSJ1, NPHS1, DNPEP-AS1, ASS1, RPS4XP15, ENSG00000230118, MAP3K7CL, ENSG00000224680, MRPL20-AS1, NUP37, ARHGAP45, UBAP2L, Vault-3, GBA1, RHOBTB2-AS1, CASP9, CHAC2, SIX1,
TRIM4, ENSG00000264920, NSA2, MSX1, ENSG00000260081, TAS2R18P, LRP4, ENSG00000273432, AQP5-AS1, IPO13, LOC105370777, EVPL, AC005537.1, IL11RA, LCAT, FABP2, COPS7B, VMA21, TUBAL3, SH2D2A, N4BP2L2, SSR2, PSMB9, SLC26A7, CEPT1,
BBS2, MRPL38, ETNK1-DT, KLHL18, KRIT1, ABCA12, WDR45B, ACTG1, ENSG00000276771, FAM219B, SNCA, ZNF253, UGT2B7, OXER1, ENSG00000256594, S1PR4, WSB2, TSPAN12, ENSG00000173366, CLRN3, TMEM14A, RN7SKP174, ITPRIPL1, BCL6B, PARP16,
MCM2, AC010913.1, EPS8L2, FCMR, SPMAP2L, AC006460.1, TAGAP-AS1, PI4KAP1, RETREG3, ENSG00000256591, ENSG00000179038, ZFP36, WFDC2, MINCR, RANBP3-DT, ENSG00000226212, GPRC5D-AS1, KRT15, PDHA1, ENSG00000231622, AC004471.1, TM4SF19-AS1, TOP3A, GNG4, ESAM,
NOP16, AC087239.1, NSMCE4A, CTBP1-AS, PRR29-AS1, HMCN2, ENTREP2, SACK1D, ILF2, PWWP3A, TRPC6P3, DNALI1, UCHL1, NAA38, NADK2, AC008438.2, UQCRFS1-DT, REST, ENSG00000254791, PEPD, SEC22B, GUCA2A, AL160411.1, CD37, KLHDC10,
SAP30BP, KBTBD2, PWWP2B, NECTIN2, SERPINI1, PM20D2, LINC01794, MARK2P5, TMEM41A, LRRC78P, MIR9-1HG, RICTOR, XPNPEP3, KIDINS220, POLR3A, LHX9, LOC101929698, P2RX5-TAX1BP3, IGKV4-1, RAB7B, CTTN, CDK8, AL020996.1, MAN2B1, ENSG00000269921,
CSDE1, DNAJC9, DPP9, COPB2-DT, ACTR6P1, CIRBP, IGLV6-57, ENSG00000250129, LIFR, DRC4, NFATC2IP, PARAIL, HEBP2, LOC124903852, PCLAF, SMAD4, TNFSF10, ENSG00000262879, AC104534.1, TBL3, PDE3A, NUP88, RNASE1, AIRIM, AASDHPPT,
KLHL2, TYW2, HVCN1, PGP, FNIP2, CA5BP1, CTDSP2, MIR4676, HRH1, GPHA2, ENSG00000227173, PRMT9, RPS6KA6, CCDC39-AS1, KCNS2, PALM2, OAZ3, ENSG00000270611, DNAAF9, ENSG00000258120, MRPL4, H1-4, MRPL33, AL138900.1, LRRC8C-DT,
NCOA1, MACROH2A2, MIR150, RAD21L1, ARF3, LARP4B-DT, CTNNA1, KIAA0408, NDNF, ENSG00000272969, ENSG00000232022, IMPDH1, HNRNPF, CENPX, VCF2, ENSG00000282907, CHPF, AL139035.1, ZNF566, HOXB8, FCRLA, RSRC2, EGLN1, KCNQ2, SRR,
PLIN3, TNFSF4, ENSG00000279257, ENSG00000237854, DYNLL2, COX10-DT, IL6R, AC135050.5, SFXN3, BPGM, CASP3, ENSG00000257878, D2HGDH, CNKSR3, LINC02971, SLC39A14, SPINT1, ARHGAP27, DAB2IP, AC133550.3, PRDX5, ATOH8, PPWD1, TCP11L2, BRAF,
WDFY1, GABRP, LRRC73, TMEM47, ENSG00000267594, ENSG00000225914, AP000936.1, ZMAT5, PRSS3, AC027307.1, WDCP, TBCK, RNU6-287P, ENSG00000254552, RUSF1, AC130343.2, OSR1, BTC, ACTR8, TNKS2, TMEM8B, CCDC13-AS1, TFIP11-DT, RNU4ATAC, LINC01856,
MBD6, SEPTIN9, ENSG00000235115, ID3, ENSG00000203321, DYRK1A, SRSF9, SCAMP4, CCDC142, AL132857.1, XBP1, ETF1, P2RY1, ENSG00000227790, EML3, AGXT, GSPT2, SLC35E3, CMTM4, CCND1, SLC4A11, SERINC2, GJD3, RPL34, TCP1,
SNORD58B, BRIX1, ENSG00000259788, VWC2L, SLC6A19, KRTAP1-4, RAB6A, C1orf220, ENSG00000283549, APOA2, ENSG00000283208, RAB11FIP1, TEFM, LINC00970, AC008522.1, PANX1, LOC124902665, RELL2, VPS16, AL031432.3, HACD2, CHI3L1, TMEM106B, C12orf74, RN7SK,
RSPH3, LRRN1, ENSG00000260249, RNU6-1055P, UQCR10, AIP, HHATL, DCLRE1A, AHNAK, CHRM5, CFAP95, GSTO2, LINC03070, ENSG00000272916, LINC02569, ENSG00000273129, IKBKE, ENSG00000280367, LOC105373888, CHMP1A, BARD1, COTL1, ENSG00000228507, IL1RN, ENSG00000272277,
USP1, MEX3B, PIK3C2B, ENSG00000252211, IHH, TMEM100, LAMC3, ENSG00000228288, CYTH4, JPT1, EP300-AS1, OVOL1-AS1, AC112220.2, SLAMF7, CHCHD6, FANCL, SOWAHB, LUZP2, TPSP2, RPS14, ELF1, PSENEN, NAA20, LINC00886, LINC00680,
TMEM144, ALG10, HSPBAP1, CKAP2L, RPS27A, ENSG00000235316, GRK2, CYB561D1, EPS15-AS1, ENSG00000248334, TPRKB, TLE2, AC068205.1, CETN3-AS1, PANK3, CAPN1-AS1, SAXO2, ERVFRD-1, VPS52, ARHGAP17, DPAGT1, PPT2, ENSG00000267436, HOXC11, AL138966.2,
AP000842.1, ENSG00000232504, RNFT1-DT, NOD1, TK2, RNU6-1309P, TRAPPC2L, TBC1D8, ENSG00000226419, ATP6V0E1, TAF9, MIR1269A, NRSN1, HPS6, ENSG00000267147, FOLR1, ENSG00000232788, ELK1, NUP43, MYLK, PDGFD, BHLHA15, GAN, MIR449C, CACNA1D,
RFWD3, USP10, AL583722.2, TRAP1, ARHGEF25, ASB16, CDC23, AC018695.2, HS6ST2, ENSG00000237945, LAMTOR4, COLEC11, FLT3LG, GINS4, MSN, ENSG00000179342, LIMCH1, PSMB6, CHRNA7, ENSG00000226330, PFKM, GRB7, THAP7-AS1, AC007463.1, ENSG00000166272,
EIF2S1, AC100791.2, LINC02389, IER3, RFX3, TSPAN31, TDRD3, ENSG00000274127, ZNF765, AC139493.2, OLFM1, KIF13B, PPP2R5A, TBC1D10B, ACSS1, MPDU1, RECQL4, PDE11A, TBC1D5, LSM1, RAB1A, TIGD3, MKLN1, FHIP2B, STAU2,
ENSG00000250877, TMEM11-DT, CECR3, SLMAP, PRADC1, ABCC6, SLC25A35, CYTOR, EWSAT1, ENSG00000145391, NRAS, LOC124909376, AC011466.1, GLUL, ENSG00000206120, RPS15AP1, FAM89B, TIMM9, PROM2, TRMT10B, AC011815.2, GXYLT2, C18orf54, TRAPPC6B, AL136309.4,
RPL7A, TMCO5A, DGCR8, ENSG00000277013, MRPL15, ERMAP, ENSG00000257570, ENSG00000250264, ENSG00000274562, G2E3, AC092720.1, DIXDC1, BNIPL, NKIRAS2, INIP, EGR3, SNRPGP20, CACNB4, CGGBP1, DAP-DT, RHOT2, ZNF600, MIR548AL, C9orf163, MOV10L1,
AC004076.2, LINC02749, MIR4429, AC009127.1, SCYL3, MX2, HBS1L, TEAD4, ZC3H3, CEP135, KICS2, ARL2, AP004609.3, ATE1, ENSG00000258704, NEIL1, TMEM117, AC087280.2, LDLR, RTL10, AC063962.1, AKT1, CCL15, SACM1L, SSUH2,
PNRC1-DT, ZSCAN22, AC013391.2, FAM218A, SLC50A1, CENPV, C5orf34, LOC124904769, MARCHF10-DT, LOC105370906, NXPE2, LINC00365, CATIP-AS1, PXN, SERBP1, HSF1, CYCS, FXYD6-AS1, MTG2, ENSG00000249572, ENSG00000229766, ARMC8, FCSK, AL663074.1, WDR25,
GPAM, SNRPB2, LLPH-DT, ARPC3, DUSP6, E4F1, RNU6-433P, SH3BGRL, AC008403.3, FAM47E, PLAAT5, ARL4A, USP41P, ENTPD5, ITGB3, ENSG00000229498, NDUFAF3, ASPHD2, HACE1, DIDO1, AC005606.2, TTL, UBE2F, RAD51C, EOGT,
RNF187, LOC100506405, DHX15, ERBB4, TMEM150A, ENSG00000283321, BLOC1S5-TXNDC5, ELP4, RNU6-1012P, ENSG00000259372, ENSG00000251105, SNN, HOXC10, WDR91, HEG1, RFTN1, MAPDA, PKD1P3, ATF7-NPFF, AC239727.1, ZNF547, AC092920.1, PHAF1, ODAD4, ZDHHC24,
LINC01885, ANKZF1, ITFG2-AS1, PUF60, CCDC78, LEF1-AS1, ENSG00000233203, MANCR, AC093424.1, ENSG00000273340, ALDH3B1, VAV3, WFDC21P, RPS16, RPL6, SIGLEC15, SRP9, RPL7L1, PHLDA3, RNF19A, GMCL1, TTR, AGL, POLR2C, ENSG00000251015,
TGFB1, MRTFA, ENSG00000255045, AC127002.2, AL590727.1, TMEM274P, LOC100996660, PROK2, ENSG00000279422, SLC19A2, MOSPD3, TEX48, ZNF761, ISL2, ENSG00000235010, MORN5, ENSG00000205414, NINJ2-AS1, PRPF40A, MTERF4, CCDC92, TMEM72, GBP2, PGBD5, RNU5F-1,
PPARG, ENSG00000255159, MNT, LINC02436, ENSG00000270008, CALCOCO1, NAGPA, GFRA3, CC2D2B, XYLT2, MOXD1, ATMIN, AC112495.1, ENSG00000254223, TPST1, CENPS, ENSG00000200895, FAM193B, AC078850.2, RAF1, ENSG00000270249, LOC93429, SORCS1, DHRS9, RPL7P44,
DOK5, C1orf146, LRRC36, SALL4, IRGQ, BMAL2, HAMP, CAMK1, IRX3, POLR2L, AC074032.1, AKR7A2, MRLN, NPDC1, MRPL52, GUSBP11, GRN, PID1, GPC6, AC104506.1, LOC124905176, BOD1L1, FARP1, LINC01276, UBE2H,
EFR3B, ENSG00000258881, CCN6, MEIOB, VPS37C, ATP2C1, NEK4, TRPC1, LAMTOR2, NDRG2, RGS7, CNTN4, ENSG00000249345, ENSG00000260101, TRIM23, BBIP1, ENSG00000260018, SLC2A4, HSDL2, TMEM234, LOC101927708, PAK5, MTG1, PRICKLE1, ATG5,
SLCO4C1, HIVEP3, WNK2, HIPK1, CLN6, AIG1, POLR2J, ENSG00000280778, CAMSAP3, SDHAF2, TRIM9, ENSG00000235214, ENSG00000261485, GALNT9, LOC101928881, JUNB, EPM2A-DT, TEAD2, ZNF25, SMAD2, LINC00283, CALHM4, SSBP4, ENSG00000251322, SAMD9L,
DLST, NIT1, PIGQ, MIR4783, BICD2, LINC01829, ARL5A, CNOT1, ENSG00000223475, LOC105372990, LSP1, LINC01036, RYR3, FAM89A, SYNJ2BP, SNORD54, ARG2, MPP2, LOC102467226, RNU6-810P, PVRIG, TUBB8P4, RLIG1, CPPED1, H3C6,
BAG4, NOP9, AC232271.1, NAV3, IZUMO1, ENSG00000227038, PFKFB3-AS1, ZDHHC9, SYF2, MRPL39, FAM219A, SUGT1P4-STRA6LP, STRAP, EIF2B5, ENSG00000204055, STS, CFAP144, ENSG00000248958, FAM13A, TRMT10A, BMI1, SGMS1, VDAC3, LRRC37A3, COPA,
ZNF385C, WDR64, ENSG00000231188, CDH11, PPP1R7, SS18L1, PRR7, AC099508.1, GIPR, LY75-CD302, AL137009.1, DTNB, AL133343.1, SERPINA11, LINC00881, RNU6-310P, ASIC1, EXOSC6, CDH4, NEMP1, AHR, CBLN2, TM4SF4, SNORD27, INSYN1,
ELP6, EIF2AK1, EHHADH, CYB5R4, STAMBP, AC026191.1, PLEKHA6, TRERF1, B4GALT6, ENSG00000279048, ZRANB2-DT, ERCC6L2, AC005089.1, AKR1A1, IZUMO2, AUTS2, ENSG00000272772, RNVU1-1, NCK2, TOGARAM1, LINC01547, SP7, ENSG00000267472, CETN3, PITX1-AS1,
RPS13P7, VRK3, BCL2L1, ELL2, GOLGA4, ZNF714, WDR26, HMGCS1, ZNF285, ENSG00000268751, TEF, TCF7L1-IT1, CFAP52, SLC28A2-AS1, ENSG00000227910, ENSG00000232756, ENSG00000251298, MTPAP, UFSP2, AP2B1, LINC00303, CIZ1, ARL2BP, BZW1-AS1, ZC3H18
